Gene list: DETROIT562 UPPER AERODIGESTIVE TRACT
Species: Homo sapiens
Database: Enrichr library Cancer Cell Line Encyclopedia
Set type: genes highly expressed in a cancer cell line relative to other lines
Resource: https://portals.broadinstitute.org/ccle/home

Genes (50):
ANKUB1, BIRC2, BRMS1, CAPRIN1, CLDN11, CYP24A1, DGKH, EGFLAM, FAM181B, FBXO3, GABRP, GJB6, GLOD4, GNB1L, HIPK3, IL7R, ITGB6, LMBRD2, LOC100507164, LOC285456, LOC643733, LYLDT1, MAP3K2, MMP10, MMP13,
MRM3, MRPL49, NAT10, OLFM4, OLR1, PADI3, PDHX, PIGR, PIP, PLEKHG4B, PPP1R12B, PTPRB, QSER1, RASGRF1, SCGB3A1, SKIL, SLC1A3, SPMAP1, SULT1E1, TMEM212, TMOD3, TRAV39, VPS53, ZNHIT2, ZNRD2
